negative regulation of mast cell chemotaxis
Mus musculus, Gene Ontology annotations

Any process that decreases the rate, frequency or extent of mast cell chemotaxis. Mast cell chemotaxis is the movement of a mast cell in response to an external stimulus.

Identifier: GO:0060755
Parent terms: is a negative regulation of leukocyte chemotaxis; is a regulation of mast cell chemotaxis
Regulates: negatively regulates mast cell chemotaxis
Aspect: biological process
Evidence codes: ISO sequence orthology

Genes annotated directly (1):
- Rin3 (Ras and Rab interactor 3): acts upstream of, ISO
